Organism: Mus musculus
Source: miEAA, miRBase Cluster precursor

microRNAs (5):
- mmu-mir-188
- mmu-mir-362
- mmu-mir-500
- mmu-mir-501
- mmu-mir-532

microRNA set: chrX 7237683 7248497
